Abnormal Lung Morphology MP:0001175
Mus musculus, Enrichr library MGI Mammalian Phenotype Level 4 2024

Set type: genes associated with a phenotype
Resource: http://www.informatics.jax.org/

Genes (163):
Klf2, Fbn1, Dram1, Nkx2-1, Klhl6, Copa, Prdm16, Gys1, Adam17, Osr1, Lpcat1, Kdm6b, Sftpd, Cux1, Ptpn6, Nog, Pkdcc, Cav2, Bid, Tns3, Ptger4, Errfi1, Cox4i2, Lrrtm2, Krt1,
Vamp4, Crh, Mycn, Wfdc2, Dbnl, Frem2, Atp2a1, Meak7, Or1e1, Lipa, Parp6, Golga2, Twist2, Nr3c1, Anks6, Bloc1s6, Fstl1, Pecam1, Pthlh, Slc23a3, Mmachc, Btbd18, Nhsl1, Vangl2, Ncf1,
Meis1, Fras1, Trim9, Serpine1, Eprs1, Kl, Plod3, Chd2, Clrn1, Rel, Fgf9, Epha3, Lama5, Abcb11, Setd7, Adgrf5, Glce, Relb, Tmem116, Ptpn22, Ltb, Fzd3, Wnt7b, Adnp2, Shh,
Mir155, Ift27, Impact, Cav1, Dnal1, Dync1li1, Pdgfa, Nos3, Foxf1, Adk, Slc29a3, Gyg1, Tmem100, Rspo2, Mpz, Npc2, Nox4, Cebpa, Kcnab3, Hook3, Ltbp4, Hhip, Fgfr2, Esr2, Top3b,
Fbln5, Igf2r, Abca1, Xdh, Id1, Tnf, Tnfsf11, Nfib, Tgfb1, Crb3, Spta1, Thbs1, Lhx4, Itgb6, Syk, Socs2, Inpp5d, Gata4, Akap12, Clec1b, Plg, Col27a1, Csf2, Nr1h2, Atf2,
Dhcr7, Celsr1, Nubp1, Crhr1, Col3a1, Mmp14, Flvcr2, Hgsnat, Mgp, Mfap4, Adm2, Cftr, Cldn18, Abcg1, Ift140, Robo1, Thbd, Lmnb1, ZNF275, Sftpc, Pdpn, Clstn3, Igf1, Sumo1, Tyro3,
Pdcd6ip, Hprt1, Dkc1, Dppa4, Acan, Ifng, Carm1, Otub1, Cavin1, Lrrc8a, Raly, Npc1, Trps1
